Disease: Congenital Lp(A) Deficiency
Species: Homo sapiens
Database: Rat Genome Database disease ontology annotations
Identifier: DOID:9004439
Synonyms: Lipoprotein(A) Deficiency, Congenital
Parent terms: is a lipid metabolism disorder
Evidence codes: IAGP association of genotype and phenotype

Genes annotated directly (1):
- LPA (lipoprotein(a)): IAGP from ClinVar
